KAT7 (lysine acetyltransferase 7)
Homo sapiens, ChEA3 tissue library, innate immunity

Content: genes co-expressed with the factor in samples of this tissue

Co-expressed genes (300):
FGF8, CNDP1, ANK3, ARHGEF26, SHH, DPP6, SLC60A2P1, MARCKSL1P2, SHISA2, EEF1A1P31, PLAG1, ARID5B, SPATA17, ZNF688, CPEB1, AC004386.4, NAALADL2, COL8A1, RPS3AP46, PLD5, SIX3, SCYL3, ERBB3, PKP2, NEUROD1,
UBXN6, RP5-928E24.4, ZNF546, CEP41, RP11-324H7.1, SKINT1L, RP11-38O23.4, RP11-24B13.2, SLC4A1, RP11-354K4.1, SLC3A1, ZBTB25, SLC24A2, CTD-2062F14.2, ANKS1B, CLDN11, MAB21L3, HEPACAM, DCD, AC008565.1, SRGAP1, ZNF462, CCNI2, SLC13A5, RP11-325O24.5,
EYA1, SHOX, NMD3, MTND1P23, FANCD2, AC006509.7, COMP, Z97634.3, MGA, OR9Q1, CDH19, RIT1, EXPH5, SPP2, RIC8B, OSBPL6, GEMIN6, RP11-229P13.2, RNF152, ZNF285, PCDHA5, PDZD8, RP11-290O12.1, CHST12, FAM107A,
ZNF397, RP11-628J14.1, TBC1D8B, NHSL1, RP11-484L7.1, ASB3, MIX23, GOLGA6L6, RP11-93O17.2, PCSK5, RPSAP48, WDR43, SLC35A3, KLHL30, RBM22P2, HNRNPA1P54, TRIML2, CCBE1, RAD54L2, PRRT2, CDIN1, U2AF1L4, ZC3H8, AC009060.1, RNF215,
CRPPA, UBE2D4, CHST6, FRK, KCNB1, PGM5P2, BMPR1B, LIX1, RP5-994D16.11, RPS6KA5, ZNF280B, GDPGP1, SLC30A7, TMEM212, CTD-2521M24.4, INPP5F, MS4A2, GRAMD4P3, LETM1, NEK5, SULT1B1, GSDMB, CNOT7, MARVELD2, FBXL17,
GSTO2, GOLGA6L2, RIMS2, BTBD9, KB-1980E6.2, REXO1L1P, SAG, RP11-503N18.5, SLX4IP, RP11-358L22.2, PCDHB1, GJD2, CYP3A5, CIBAR1P2, SPINK9, TTLL5, ETFBKMT, AC109486.1, DNASE1, H4C15, MIA2, HERC2P5, ZBTB8B, EFNA5, TRIM59,
PTGR3, PRKAR2A, HERC2P8, AFG2A, PGBD4, RP11-390K5.1, MARVELD3, ADAM32, RP11-350O14.18, H2BC26, COG8, NPFFR1, RP11-113I24.1, RPS20P35, PIGR, POTEC, PLA2R1, ZNF835, TMTC3, ATAD3C, TTC19, TMEM144, MGAT4C, SENP5, NPIPB4,
ADAMTSL3, MYLK3, AC073065.3, GUSBP3, GPLD1, FSIP2, LIPH, RP11-56L13.4, ZNF26, GANC, METTL8, SYT14, ZNHIT1, PPM1K, DNAL1, CA5A, CYP2C9, KCNE4, TOGARAM2, HERC4, SLC9A4, GCNT3, MCF2L2, FGF12, CCDC122,
ZNF268, WDPCP, MINAR2, CMB9-22P13.1, HNRNPL, SMAD9, RP11-154D6.2, VSIG10, CFAP54, CYP46A1, FAM124A, SCRG1, EIF5A2, KCNJ6, ZNG1C, GABBR2, PPIAL4G, RP11-761N21.2, HAS2, RPS23P8, RPS20P2, HOXB13, RHD, COL28A1, PTPN14,
ZNF527, HTN1, DEPDC4, FBXO15, AC008914.1, ALG14, RASEF, FAM228B, CACNA1D, ABCC9, MRPS23, NOPCHAP1, FFAR2, KSR2, METTL21A, ANKRD30B, ANXA8L1, ZDHHC15, FAM221A, ZBTB8A, KPNA5, KLRD1, SCN2B, BICC1, TMEM45A,
ONECUT3, STXBP3, ZNF83, CCDC170, STK31, LHX9, MROH7, CFAP69, DIP2C-AS1, HLA-V, LMOD3, ACVR2B, SLC4A5, MC2R, USP8, SLC26A4, FAM241A, PDE10A, SLC35G5, AAK1, ARID3A, CTB-95D12.1, GOLGA6L22, ZNF70, AC156455.2,
CCDC169, GNAI3, LYRM1, MECOM, CFAP92, RPL39P3, LRRC74BNL, FBXL18, CLSPN, RNFT2, RP11-163O19.16, TRIM41, GYG2P1, RP1-321E8.5, TMPRSS4, ZNF829, RP11-570J4.2, C18orf63, NR1H5P, RP11-629F19.1, MOGAT3, RP11-578F21.4, ZNF426, NAV3, MIPOL1
